ACTH resistance
Homo sapiens, Enrichr library Rare Diseases AutoRIF Gene Lists

Set type: genes associated with a disease
Resource: https://amp.pharm.mssm.edu/geneshot/

Genes (28):
AAAS ACD ADRB2 CRH CYP11A1 CYP11B1 GAN HESX1 HGD LHX4 MC1R MC2R MC4R MCM4 MRAP MRAP2 NNT NR0B1 NR5A1 POLE POMC PSMB7 SF1 SOX3 STAR
TXNRD2 TYR WT1
